# PMC7190864 F5

Organism: Homo sapiens
Source: Enrichr library PFOCR Pathways 2023
Set type: genes read from a pathway figure of a published paper
Resource: https://pfocr.wikipathways.org/

Genes (15):
ARHGDIB, BCL2, BID, CYCS, DAXX, DIABLO, FADD, FAS, HTRA2, LMNA, NLK, TANK, TRADD, TRAF2, XIAP

Study: PMC7190864
